Odocoileus virginianus virginianus: curated Gene Ontology annotations
Source: UniProt-GOA
Evidence codes: ISS sequence or structural similarity

identical protein binding (molecular function, GO:0042802)
- OPN1MW (Medium-wave-sensitive opsin 1): enables, ISS

absorption of visible light (biological process, GO:0016038)
- OPN1MW: involved in, ISS

photoreceptor outer segment (cellular component, GO:0001750)
- OPN1MW: located in, ISS

plasma membrane (cellular component, GO:0005886)
- OPN1MW: located in, ISS
